mycophenolic acid acyl-glucuronide esterase activity
Mus musculus, Gene Ontology annotations

Catalysis of the reaction: mycophenolic acid O-acyl-glucuronide(1-) + H2O = mycophenolate + H+ + D-glucopyranuronate.

Identifier: GO:0102390
Parent terms: is a carboxylic ester hydrolase activity
Aspect: molecular function
Evidence codes: IEA electronic annotation; ISO sequence orthology; ISS sequence or structural similarity

Genes annotated directly (1):
- Abhd10 (abhydrolase domain containing 10): enables, IEA; ISS; ISO
